Organism: Homo sapiens
Source: ChEA3 tissue library, urinary
Content: genes co-expressed with the factor in samples of this tissue

Co-expressed genes (300):
BARHL2, HAND1, MPP2, BHLHE23, RPS2P46, RP11-452G18.2, NT5C3B, PITX3, DMRTA2, ENO1, CDX2, EPOP, SPINK2, GBX1, RPL8, SYT3, NKX2-5, EIF4A3, CDC25A, HTR6, DLX4, NME4, SPEM1, TPI1, BRSK2,
HDHD5, URAD, PCDH19, CFC1, HMX3, RNF40, CERS1, JPH3, RDM1, RPS2, RP11-927P21.9, IGKV1OR1-1, REEP2, PDXP, VSX2, MRPL12, LBX1, MIF, AGBL5, ZNF689, TIMM17B, NKX2-8, COPS3, RNASEH2A, GATA4,
RP11-545G3.2, DHFR, SNRPB, ZNF768, ALKBH5, ZKSCAN8P2, SLIT2, INTS14, MMD2, RFC2, DPYSL5, C19orf81, XRCC6, ZNF503, SNAP47, NEUROG2, DIRAS1, UBE2S, RPA1, GATA6, GRK6, HOXD13, GLA, RADX, EEF2,
TOP3A, UBE2M, NCAPH, NRGN, ABT1, CKB, CENPU, HAPLN2, TEX36, RAC3, DADB-110M10.7, XXBAC-BPG32J3.19, SSMEM1, BCRP7, ESS2, ALDOA, TUBG1, MLST8, DEAF1, RP11-536C10.19, TIGD3, SSRP1, CCT7, PRR14, ALYREF,
SNRPA1, GPRASP2, SIX1, NABP2, ENTREP3, FEN1, NCAPD3, CCDC184, FTLP12, TMEM121, FZD9, MPI, LHX2, RIMS4, CDC6, ICMT, KLHDC3, BIRC5, CIB2, MAD2L2, USP39, PAGR1, CDC23, ADCK2, HIRIP3,
CHAF1A, PARP1, JAKMIP1, MCM7, SNCB, PGAM1, TBXT, RP11-251G23.2, TMEM221, HDAC3, EFTUD2, CDT1, MCM2, SLAIN1, XTBD1, GLO1, KHSRP, UBE2O, MCM10, SMARCB1, C1QBP, RANBP1, MYBL2, ABCF1, BEX3,
BYSL, EDC3, NT5C1A, NCAPD2, RIMKLA, MID1, CLPSL2, FKBPL, RNF187, PRC1, DCTPP1, SRP68, CENPV, RPS10, GMNN, MCM3, PPP4C, FBL, NME1, RAX, MKS1, PSMC3IP, ERAL1, RPL27, UTF1,
DBIP2, WBP11, VAX2, GEMIN4, PCGF6, ARRB2, U2AF2, C1orf35, TIPIN, CSNK1E, TMEM106C, MDC1, UNG, RAD54L, CBX2, TEDC2, CTD-2012J19.2, HROB, RPS2P55, HDDC3, ASF1B, IGF2BP1, SENP3, BLMH, DRG1,
ARHGDIG, LINC02693, BARX1, CDCA5, CDC45, ZNF511, PRMT5, PPP5C, PGP, BCL2L12, ELP5, TAB1, CCDC140, ARID3B, ART5, MTHFD1, XXBAC-BPG32J3.22, MRFAP1, MORF4L2, TAF5, HELT, STIP1, HSPA1A, YWHAE, SP9,
EMILIN3, DVL2, HNRNPAB, ZNF48, NAA10, FOXM1, FOXC1, CCT3, UBL7, FNDC10, ALKBH1, SAE1, B9D1, CMTR1, MRM3, LLGL1, TMEM31, MTFP1, TARS2, RPA2, HOXB9, DHX30, RP13-672B3.2, ELOVL4, SRSF9,
DPF1, RP11-404K5.1, RP11-1252D15.1, BUB1, CILP2, PRPF19, FARSA, SMOC1, NPAS1, FOXK2, RRP7A, CALM3, SNRPD3, ELK1, RRM1, CDC34, NHP2, TRIP13, TCP1, CNNM3, LSM4, CRYGD, POP7, ACLY, TACC3,
GS1-345D13.1, NFKBIL1, CBLN1, NVL, RP11-848P1.7, EEF1A2, GNAZ, TUBB, LMNB1, DRG2, MRPL37, NKX3-2, RNF138, DHRS13, MRPS34, POLA2, SNRPC, SCML2, MSX2P1, C1QL4, LRRC46, RANGAP1, HSPA1B, MAZ, AHSA1

Transcription factor: PTF1A (pancreas associated transcription factor 1a)
